Organism: Homo sapiens
Source: Enrichr library UK Biobank GWAS v1
Set type: genes mapped to variants associated with a trait
Resource: https://www.ukbiobank.ac.uk/tag/gwas/

Genes (24):
- MACF1 (microtubule actin crosslinking factor 1)
- SEL1L (SEL1L adaptor subunit of SYVN1 ubiquitin ligase)
- SNX24 (sorting nexin 24)
- GRIK4 (glutamate ionotropic receptor kainate type subunit 4)
- CDH11 (cadherin 11)
- DMRT2 (doublesex and mab-3 related transcription factor 2)
- ALCAM (activated leukocyte cell adhesion molecule)
- GPR55 (G protein-coupled receptor 55)
- POU3F2 (POU class 3 homeobox 2)
- CCDC97 (coiled-coil domain containing 97)
- FARS2 (phenylalanyl-tRNA synthetase 2, mitochondrial)
- GNAT3 (G protein subunit alpha transducin 3)
- SULT1C2 (sulfotransferase family 1C member 2)
- FAM13B (family with sequence similarity 13 member B)
- ENDOD1 (endonuclease domain containing 1)
- MINAR1 (membrane integral NOTCH2 associated receptor 1)
- ADH1B (alcohol dehydrogenase 1B (class I), beta polypeptide)
- EYA1 (EYA transcriptional coactivator and phosphatase 1)
- OSBPL10 (oxysterol binding protein like 10)
- CALN1 (calneuron 1)
- FAM133A (family with sequence similarity 133 member A)
- EPHA6 (EPH receptor A6)
- CDC14B (cell division cycle 14B)
- ENOX2 (ecto-NOX disulfide-thiol exchanger 2)

Gene list: Frequency of inability to cease drinking in last year 20413
